# ssx2

Organism: Homo sapiens
Source: Harmonizome dataset GeneRIF Biological Term Annotations
Set type: biological term
Association: gene-biological term associations from literature-supported statements describing functions of genes
Measurement: association by literature curation

synovial sarcoma, X breakpoint 2. The product of this gene belongs to the family of highly homologous synovial sarcoma X (SSX) breakpoint proteins. These proteins may function as transcriptional repressors. They are also capable of eliciting spontaneous humoral and cellular immune responses in cancer patients, and are potentially useful targets in cancer vaccine-based immunotherapy. This gene, and also the SSX1 and SSX4 family members, have been involved in t(X;18)(p11.2;q11.2) translocations that are characteristically found in all synovial sarcomas. This translocation results in the fusion of the synovial sarcoma translocation gene on chromosome 18 to one of the SSX genes on chromosome X. The encoded hybrid proteins are likely responsible for transforming activity. Alternative splicing of this gene results in multiple transcript variants. This gene also has an identical duplicate, GeneID: 727837, located about 45 kb downstream in the opposite orientation on chromosome X. [provided by RefSeq, Jul 2013] (NCBI Entrez Gene Database, 6757)

Genes (9):
- CTAG1B (cancer/testis antigen 1B)
- ESR1 (estrogen receptor 1)
- RAB3IP (RAB3A interacting protein)
- SS18 (SS18 subunit of BAF chromatin remodeling complex)
- SSX2 (SSX family member 2)
- SSX2IP (SSX family member 2 interacting protein)
- SSX3 (SSX family member 3)
- SSX4 (SSX family member 4)
- SSX5 (SSX family member 5)
